Organism: Homo sapiens
Source: Rat Genome Database disease ontology annotations
Evidence codes: IAGP association of genotype and phenotype; ISS sequence or structural similarity

Genes annotated directly (1):
- WWOX (WW domain containing oxidoreductase): IAGP from ClinVar; IAGP from OMIM; IAGP from ClinVar PMID:11572989; 12 more

Disease: autosomal recessive spinocerebellar ataxia 12
An autosomal recessive cerebellar ataxia that is characterized by onset of generalized seizures in infancy, delayed psychomotor development with mental retardation, and cerebellar ataxia and that has material basis in homozygous mutation in the WWOX gene on chromosome 16q23.
Identifier: DOID:0080060
Synonyms: SCAR12; spinocerebellar ataxia with mental retardation and epilepsy
Parent terms: is a autosomal recessive cerebellar ataxia; is a intellectual disability; is a epilepsy
